Gene list: CEREBROSPINAL T-TAU LEVELS
Species: Homo sapiens
Database: Enrichr library GWAS Catalog 2025
Set type: genes mapped to variants associated with a trait
Resource: https://www.ebi.ac.uk/gwas

Genes (32):
- ACVR2A (activin A receptor type 2A)
- ADCK1 (aarF domain containing kinase 1)
- AKT2 (AKT serine/threonine kinase 2)
- APOC1 (apolipoprotein C1)
- APOE (apolipoprotein E)
- BRAF (B-Raf proto-oncogene, serine/threonine kinase)
- CDH11 (cadherin 11)
- CDH4 (cadherin 4)
- CDH8 (cadherin 8)
- CNTNAP4 (contactin associated protein family member 4)
- COL14A1 (collagen type XIV alpha 1 chain)
- COL22A1 (collagen type XXII alpha 1 chain)
- DTWD2 (DTW motif tRNA-uridine aminocarboxypropyltransferase 2)
- GLIS3 (GLIS family zinc finger 3)
- GMNC (geminin coiled-coil domain containing)
- KCNK9 (potassium two pore domain channel subfamily K member 9)
- KCNV1 (potassium voltage-gated channel modifier subfamily V member 1)
- MRPL13 (mitochondrial ribosomal protein L13)
- MRPS33 (mitochondrial ribosomal protein S33)
- MTBP (MDM2 binding protein)
- NECTIN2 (nectin cell adhesion molecule 2)
- NR5A2 (nuclear receptor subfamily 5 group A member 2)
- NRG1 (neuregulin 1)
- OSTN (osteocrin)
- PABPC4L (poly(A) binding protein cytoplasmic 4 like)
- PTCHD3 (patched domain containing 3 (gene/pseudogene))
- SERPINE2 (serpin family E member 2)
- SNTB1 (syntrophin beta 1)
- TOMM40 (translocase of outer mitochondrial membrane 40)
- TTC28 (tetratricopeptide repeat domain 28)
- TUBA8 (tubulin alpha 8)
- ZNF556 (zinc finger protein 556)
